Disease: Brunet-Wagner neurodevelopmental syndrome
Species: Xenopus laevis
Database: Alliance of Genome Resources disease annotations
Description: An autosomal recessive intellectual developmental disorder characterized by infantile hypotonia and severely impaired development affecting both motor and cognitive skills that has material basis in homozygous or compound heterozygous mutation in the RBL2 gene on chromosome 16q12.
Identifier: DOID:0061126
Synonyms: BRUWAG
Parent terms: is a autosomal recessive intellectual developmental disorder; is a syndrome; is a Muscle Hypotonia
Evidence codes: IEA electronic annotation

Associated genes (1):
- rbl2.L (retinoblastoma-like 2 L homeolog): implicated via orthology, IEA based on RBL2 (Hsa)
